Leukemia_Cleaver10_07genes
Homo sapiens, GeneSigDB

Table S3a. GSEA leading edges from NF kappaB pathway regulated genes

Tissue: Leukemia
Study organism: Human
Platform: affy_U133Plus2
Source paper: PMID 20459861, TableS3a1

Genes (6):
- STK10 (serine/threonine kinase 10)
- CRISP1 (cysteine rich secretory protein 1)
- ADRA2C (adrenoceptor alpha 2C)
- CGREF1 (cell growth regulator with EF-hand domain 1)
- PKP1 (plakophilin 1)
- RNF19B (ring finger protein 19B)
